Organism: Mus musculus (genes given as human orthologs)
Source: Harmonizome dataset Allen Brain Atlas Adult Mouse Brain Tissue Gene Expression Profiles
Set type: tissue
Association: gene-tissue associations by differential expression of gene across tissues
Measurement: gene expression by in situ hybridization

High expression (494):
SLC22A24, IL4R, HNF1B, SCN5A, CD209, SERP2, TEX10, BRIP1, HP1BP3, PNRC2, FGF2, EXOC7, SNRNP27, TMEM120B, BNC1, DEFB116, SSBP2, MUCL3, TRIB2, INO80, SLC25A43, ARL5B, MIA2, PCDH11X, L2HGDH,
FCER2, SHCBP1L, PEX5, GPS2, TNFAIP3, CCDC42, FUT2, TCEAL9, PRSS21, RNF224, RBM41, FAM241B, PPM1M, LIME1, AURKC, MEIG1, PNMT, B4GALNT3, LOC102723545, GDF1, TWIST1, CSTPP1, TPMT, SMAGP, TRIQK,
EGLN2, UCP2, NR2F1, KCTD11, CPA3, FASTKD3, CHD3, CAMK2D, TFF3, ZNF524, HARBI1, ZBTB7C, ILDR1, NCF1, GARIN1B, BCL2L2, MRPL52, SNIP1, POLR2B, MNX1, ACY1, MAPK8IP2, MCEE, CPSF6, ARHGAP19,
NPAT, ARHGEF16, APOOL, KCNJ16, PGBD1, MS4A13, HOXD13, AHR, SLC35G6, VPS16, SLC52A2, G3BP2, LITAF, TEKT3, SDCBP2, GNPAT, PIGM, SLC30A2, DHRS4, FLOT1, ASTN1, PTPN6, TACR1, RIOK3, FOXO1,
SPATA6, CRHR2, CDH16, EIF4ENIF1, AP5M1, AUP1, CCDC25, ZNF613, OR11A1, GMDS, KIF23, DLG5, TSGA10IP, ATP2B4, FCGR1A, PRR12, SLC30A8, ENTPD6, ZNF148, PRPH2, VLDLR, MACIR, MCOLN2, DHRS11, BCORL1,
WDR76, CBR4, KLK9, MRRF, KIFAP3, ZC3H10, COX7A2, GPR162, NCAM2, COMMD10, SMPD4, PTBP3, FBXO42, CDKN2C, FOXJ3, EIF2B2, NME4, ETS2, AFP, CDC14B, BDH2, NR2E1, FNDC4, OTUD6A, BCL9,
NUP43, XPO7, P2RY12, TMEM179, MAB21L1, CSRNP2, DKC1, RSRC1, IL2RG, GTSF1L, MIOS, MYBPC3, SYTL1, ERLEC1, PTH1R, KRT23, ING4, CMTR1, EPHX3, NANP, CRTC2, MRGPRX2, R3HDML, VTI1B, CARM1,
RNASE12, VPS4A, MRPL27, ZNF483, PAK3, PNCK, DES, SLCO2B1, MRPL1, ILKAP, POGLUT2, SPPL3, IFT70A, N4BP2L1, MDP1, GARIN2, WDR74, FNDC3A, CHL1, SCGB3A2, VEGFC, TMEM39B, WFIKKN2, EIF4EBP2, PBLD,
WNT5A, FLVCR1, SLC25A26, KPNA6, CTDSPL2, SLC43A1, NIFK, MBD1, ADGRL3, ZBTB34, CCDC85A, OR13G1, HTR3A, ACVR2A, PCGF1, ACOT12, VPS28, EPS8L1, DBR1, TAFA2, MRPS5, N4BP2L2, GLRA3, SSX2IP, BTK,
ALKBH2, KRT39, FZD9, GRHL1, KDM4B, ANKMY2, CBX5, CXCL16, BUB1B, TSR3, CDH2, OR2T1, RDH12, ARAF, SLC18A1, CDC37, RNF214, UVSSA, MYH11, IRAK4, ARHGAP24, PRPH, CD68, KAZN, FGA,
SLC46A3, COMMD5, NLE1, CCR5, ZNF296, SPIN1, AEBP2, PCDHA7, LAMB3, TMEM126A, OPCML, ZNF316, GALNT11, ANKRD65, FBXO45, SIM1, ERCC6L, RAB19, ADA, HNF4G, RMND1, KLK12, TMEM9, CDK8, CFAP36,
POC1A, MYL6B, MUC5B, RUFY1, NABP2, SLC15A1, PLA2G2C, RBM39, DIABLO, SFXN2, CACNA1D, SKAP2, SLC2A10, OXTR, PRKACB, ALCAM, PPP1R7, AP1G2, ACOT8, FAM110C, AP3D1, OPN1SW, MTHFD1L, KCNV2, SEC61A2,
FAHD1, INHA, MORN2, LRTM1, PTPN1, YOD1, NAA60, PCDHB12, TMEM128, IL17B, PBX3, ATP11B, NXPH3, ATP7B, SYNGR3, UNC5D, PQBP1, TIMP2, GET4, NCALD, SLC25A22, RNF4, CEP15, BPIFB3, TMEM248,
GABRB1, CYP3A7, PRELID2, ILF2, TOMM6, ADCY6, RNF121, KCNMB3, SLC44A4, KBTBD7, TOX3, RNPEPL1, ARMCX3, PCDHA4, GRIK1, NEGR1, ERN2, MBTD1, VPS54, ABHD5, PTPRN, POMGNT2, LANCL2, ALG14, ARMC7,
NRP2, FERMT1, EVI2B, PCSK9, STAT5B, EYA2, DSC3, GTF2H1, NAB1, SORCS2, GPT2, CYTL1, ACTRT3, SWI5, CCNE1, EPCAM, SSTR1, XRCC6, FBRSL1, SYT5, GLB1L2, IL9R, BFSP1, MEAF6, IFT56,
FNDC7, IFNAR1, EMILIN1, NLRC3, LYPD1, PXMP2, RCCD1, ANKLE2, ZFAND2B, ALDH3A2, PSME1, EXD2, P2RX3, CYP4F22, KCNC4, BET1L, MEP1A, PABPN1L, SLC16A14, GBP5, RUNX3, TAF5L, GATA3, CXCL2, MIP,
FGD2, LRRC25, ANKRD1, EIF2AK3, CPLX4, ATP5MC1, VWC2, CDKN2D, NXNL1, UCN3, PIAS4, MBOAT7, ACTN4, GALNT16, PWWP3B, UBL4A, GAP43, AADAC, SHMT1, LOC728392, RNASEK, NUDC, ELK3, AURKB, RHBDF2,
CADM1, MC4R, CHMP4C, E2F2, DHX30, ADGRG6, MMP21, PRR15L, PLD3, VPS11, RGL1, SPRYD4, CCNA2, YIPF6, HINFP, TRAPPC6B, SIGLEC10, ALAS2, DKK2, ANKRD34A, PIF1, CDK1, SPACA1, CSNK2A2, EPHA5,
EEFSEC, NMT2, AKAP3, KCTD19, GPR85, ERBB4, FBF1, PROZ, ZNF22, RSPH4A, CMPK1, EIPR1, PCDH19, OTOF, WTIP, TAF2, TCL1A, SEH1L, NPEPL1, MRPL11, CMBL, AP1S1, FRAT2, SQOR, TRMT6,
RBFOX1, RCC1, PLA2G5, OR13D1, TM9SF2, IL25, EFNB1, ADGRL2, RNF167, RABL2A, KCNH6, PRSS46P, PLAGL1, ST6GALNAC6, SULT1C2, FOXO3, ADAMTS18, CDC42EP5, NPY2R

Low expression (712):
OR4K5, ZNF804B, MCCC1, FAM78B, DSCC1, COL4A5, TAS2R1, RINL, UBA7, SOWAHB, LETM2, FANCC, PAQR8, CLEC4D, BACH2, ASCC1, COL4A4, ITGAD, CTRC, FOXRED2, OXA1L, TLR5, ABCB9, CASQ1, CST8,
NCF4, ABCA1, AGTRAP, UBASH3A, EML3, LGALS3BP, CEBPG, ANKUB1, CENPO, RHOF, TMEM252, SCGN, SARM1, LGI4, SLC16A12, MTHFD1, ETFDH, NOTCH2, ZNF266, C2orf81, TIMM10, PSMC2, TICRR, GOLPH3, SP1,
AZIN2, ERVFRD-1, AMN, MYB, PRAM1, CTDSP1, SLC16A1, TVP23A, HSPG2, QRICH2, PTPN13, RAB34, LTC4S, NCR1, TMTC3, ZSWIM5, TLR1, EIF3K, WWTR1, LPAR6, GSR, SELENBP1, GRM6, MGAT4B, LYPLA1,
SLC15A3, ETFB, MCM8, PSEN2, TTF2, FAM227A, N4BP3, GPX2, DISP1, PHLPP1, PTAFR, MRPL18, LDAH, C9orf72, AWAT2, PALS2, KBTBD12, LRRC8C, ST6GALNAC4, ACADL, PTRHD1, TBCD, TPRKB, PMEL, METTL1,
SYNPO2L, ACYP1, PATZ1, TNXB, VHL, CLEC10A, SLC25A39, KIF13B, PPIE, GPAT4, PKD2L1, POM121L2, PHF5A, ZNF790, RBPJ, RNF144A, KNOP1, ZNF559-ZNF177, FMO3, DENND6A, COL8A1, RAB39B, PPTC7, FDXACB1, CLUH,
WFIKKN1, EMB, AVPR2, ATP11A, SLC5A12, PSMB2, ATRX, CDADC1, REM1, PPP3CC, ANO10, IFT172, ODR4, NUP54, CCR4, OGFOD2, BICD2, LLGL1, KLHL9, CCDC89, ZC3H12C, RUVBL2, BPHL, CLCN7, OSTF1,
SNX9, A4GALT, MSX1, FRY, ECH1, MAP3K4, BRDT, ZFP36L2, KRT6B, PCBD2, ABCC2, PJVK, LVRN, TMTC1, IGF1R, PTGFR, PIGX, CD55, IAH1, CCDC61, PRPF18, CYP39A1, SYCE1, OR56A4, HAS2,
TMEM71, FASTKD2, BICD1, PSTK, MYO10, SNX19, CDKN2B, ADAMTSL3, CLVS1, ZDHHC16, ITGA2, MBOAT1, ARID4B, DNPEP, TSPAN11, TLL1, CNIH2, CHFR, IMPDH1, OR2B11, C18orf54, PAK4, ZNF251, POLD4, MVB12A,
PTRH1, CDX4, SRPRB, SMARCD2, OR52L1, LOC390937, RAB32, RGS9BP, BLOC1S6, CIB1, PADI2, IMPA1, ACSS2, MORF4L1, POU2F3, MAGEA10, OSTN, GYS1, NMRAL1, GTF2B, PRKRA, HDDC2, HEMGN, BCL2L13, CIB3,
UBXN1, MRPS11, PDCL3, OSBPL1A, SLC5A1, TMEM41A, TP53I13, ACBD4, DDIT3, PIK3AP1, MAP7D3, PKN3, PROP1, RCC2, AHCYL2, PLCE1, KLC4, BMPR1B, GBF1, HEPACAM2, CCDC38, AGO3, LIG4, METTL26, TPD52L2,
ZMYM2, ANXA2, CABP4, GFRAL, RHOA, PMP22, TMEM184C, CPNE1, ARID5A, NTN4, STK36, VANGL1, EPGN, TIPARP, GNB3, RTTN, LAYN, AP5B1, SLC25A17, NR2E3, EOGT, RDH14, ULK1, MSRB3, PIEZO1,
UBE2D3, OR51E1, SFXN5, PUS7L, CPM, PAFAH1B3, TSC22D3, SLC4A9, WDCP, ADPRM, P2RY1, IL17RE, WNT8B, CYP4F2, PC, GRHPR, UQCR10, C1orf159, OR10Q1, TRIM56, KRT32, ABCB8, SDAD1, JMJD6, ZNF648,
IGHMBP2, BPIFC, FH, NME2, NAGS, YBX3, UTP3, ZNF658, IL40, CFAP58, UFSP2, ENTREP1, NUS1, PI15, GTPBP8, TIFA, SMC6, SAR1B, C8orf82, GTPBP10, SLC20A1, FAM161B, OCIAD1, PLG, CLN6,
RTKN2, H1-6, GPN1, ATP6V1H, STARD5, RTN4IP1, GPBP1L1, SLC20A2, CHST6, CLEC5A, MAB21L2, PFN1, AK7, SIRT1, PCGF3, KLK6, SOS2, OR52B4, CRKL, SLC38A2, ABHD14A, SLC12A5, HR, MRPL48, PI4K2B,
SNRNP35, PDCD2L, FOXN4, S100A4, ITGB1BP1, RPS17, ACTL7A, DNAJC25, ZFP30, IL15RA, MUL1, LOC728637, PDPN, RPRD1B, CGNL1, EPPIN, PM20D1, MRPL47, ZAN, GSTM2, ZFP1, DIPK1A, MTUS2, ANXA5, EXOG,
COX7B, COMMD1, UBE4A, UBE2U, UQCR11, C8G, PEAR1, IL11RA, LOC101929469, BCL6B, ZNF169, MCM5, GP1BA, ARHGEF10L, ZNF260, CDR2L, TYMP, CAVIN4, RPL7L1, ADAD2, STK33, ING1, PDE7A, NDUFV1, TTC1,
KNSTRN, EEF1D, LCAT, GAREM1, TALDO1, GP2, MAP4K4, FAM170A, METTL21C, MXD1, PHYKPL, WNK1, OR7C2, TMEM250, TCIRG1, PPP1R14A, HERC4, TBX21, KIFC3, ANXA9, JRKL, KIF13A, EGFLAM, BICRA, OR6K2,
CNPY1, FHDC1, LRG1, CAMSAP1, DTWD2, CCDC186, ENO3, DIS3, ATP6V1G2, KCNMB1, RAD50, SLC38A5, DIAPH1, CTBP2, PSME3IP1, PIM3, WWP1, FAM53C, SPTSSB, CCR2, DPM2, ITFG2, SNAP91, HIPK1, SEPTIN2,
CECR2, TST, CEPT1, MIGA1, FAM163A, NANOS3, CDC25B, CYTH1, RTEL1, ANGPT4, CNNM2, TEKTL1, GARNL3, FANCM, CD3G, RALGAPA1, CHTF18, SERPINB1, TTLL10, ZBTB41, C1orf115, MROH1, SEMA4C, GRK1, ACSM4,
HADHB, ASAP2, PPARD, LRIG3, WDTC1, ASPNAT, CCDC171, CNN3, TADA3, MEX3C, TPCN2, DGUOK, RD3, PRSS41, BLTP3B, LPO, HPSE2, TRPM8, LTAP1, COL27A1, PIK3C2A, SPEN, SBK3, SAXO4, PSMA5,
POLA1, MRPL57, ZNF567, SLC22A4, ZBTB40, RIN3, PHACTR3, FERMT3, SH2D1A, CNST, UROD, NID2, C22orf23, UBE3C, FAM81B, TSTD2, ZFP69, SUOX, CLDN17, SSU72, EIF1B, NDUFC1, GPR21, ASB10, FAF2,
ANKK1, SDHD, LOC646862, GLDN, AGO1, NEIL1, PHF7, HADH, NPC1, PNKP, KCNH8, NRBP1, BPIFB1, PCID2, DMRTC2, CFAP126, TSPAN8, OBSCN, KCNJ10, CRLF1, BCLAF3, ECM2, STOX1, SCNM1, APBB1,
MLANA, ZDHHC9, G6PD, OR1J1, APLP2, EYA3, CRYBA2, RAB37, VCP, ENPP2, MPV17, AIFM3, FAM185A, CASP9, MAPK8IP1, TMC7, B3GALNT2, UNKL, P3H2, ZNF32, AIG1, ZNF707, TTLL5, CRYGS, SPEM2,
SLC71A1, SLC61A1, RNF115, KCNJ11, SIAH1, HELQ, HCCS, HIVEP1, MRFAP1, ANGPTL3, PRDX1, GZMH, KCNJ8, ATXN7, CA14, TRPM1, INPP5J, PPP2R2D, LCN12, FGD5, MVB12B, NUDT19, COX14, CD300LG, PIKFYVE,
SUCLG1, PAQR6, TMEM132C, WIPI1, CPEB3, GPR20, ATG3, MAPK13, RACK1, TRIM6-TRIM34, WWOX, RGS6, CFH, DBP, SFN, LOC100507656, PILRA, CD63, VEGFB, PSMA6, EIF1AY, NFE2L3, FRYL, AKR1B1, MXRA8,
SEC24A, PIDD1, RUSF1, STK11, APBB2, PPP1CB, S100A1, OR1N2, BPNT1, BIN3, AMBN, MARCHF11, HAUS1, GATAD2A, GNPDA2, FAN1, EDEM2, CORO1B, ZMAT1, FGF18, CIDEA, TBCB, SEPTIN7, GLI2, FAM135A,
SH3TC1, LAPTM4A, TPH1, TAFAZZIN, PTGER1, LYRM4, AGMO, WDR41, JCAD, CD151, ZCCHC2, NDUFB5, OR4E2, YIPF1, SOD3, PTTG1, TTK, TOM1L2, DHDDS, RPS6KA1, ZSCAN22, SMAD4, ADAM23, KIAA0232, COBLL1,
OSR1, CDR2, ATG9B, CNTNAP1, DIP2B, ZNF143, MAGEB5, MRPS10, VAMP5, NOXA1, PLIN3, PSMB9, SMC2, PRKCD, LGI3, LSM1, MAF1, COLGALT2, CDKN2AIP, NFASC, MEN1, RASSF9, TIMM23, CABP7, CCDC120,
AMPD1, PDCD1, COX5A, TTN, SLC6A2, TCF19, NAGLU, TMF1, MYDGF, PRDX4, RAB33A, TMEM81

Set: Basomedial amygdalar nucleus, anterior part
